Organism: Sus scrofa
Source: Gene Ontology annotations
Aspect: molecular function
Evidence codes: IEA electronic annotation

Genes annotated directly (1):
- ADHFE1 (alcohol dehydrogenase iron containing 1): enables, IEA

GO term: hydroxyacid-oxoacid transhydrogenase activity
Catalysis of the reaction: (S)-3-hydroxybutanoate + 2-oxoglutarate = acetoacetate + (R)-2-hydroxyglutarate.
Identifier: GO:0047988
Parent terms: is a oxidoreductase activity, acting on CH-OH group of donors
